Panel: Hypertension and Aldosterone disorders
Species: Homo sapiens
Database: PanelApp Australia gene panels (green: diagnostic grade; amber: borderline; red: low evidence)
Description: This panel contains genes associated with hypertension and aldosterone disorders. This panel was created and is maintained by the KidGen Collaborative. It has been compared against the Genomics England PanelApp 'Extreme early-onset hypertension' panel V1.23, with all discrepancies reviewed and resolved (January 2026).
Parent terms: is a Renal and urinary tract disorders; Endocrine disorders

Genes on the panel (24):
- NPR1 (natriuretic peptide receptor 1): green, (biallelic; Genetic hypertension MONDO:0015512)
- SCNN1G (sodium channel epithelial 1 subunit gamma): green, (both monoallelic and biallelic; Liddle syndrome 2, MIM# 618114; Pseudohypoaldosteronism, type I, MIM# 264350)
- SCNN1A (sodium channel epithelial 1 subunit alpha): green, (both monoallelic and biallelic; ?Liddle syndrome 3 618126 AD; Bronchiectasis with or without elevated sweat chloride 2 613021 AD) PMID:31301676 PMID:28710092
- ARMC5 (armadillo repeat containing 5): red, (monoallelic; Primary aldosteronism, MONDO:0001422) PMID:25822102
- SCNN1B (sodium channel epithelial 1 subunit beta): green, (both monoallelic and biallelic; Liddle syndrome 1, MIM# 177200; Pseudohypoaldosteronism, type I, MIM# 264350)
- HSD3B2 (hydroxy-delta-5-steroid dehydrogenase, 3 beta- and steroid delta-isomerase 2): green, (biallelic; Adrenal hyperplasia, congenital, due to 3-beta-hydroxysteroid dehydrogenase 2 deficiency, MIM# 201810)
- CYP11B1 (cytochrome P450 family 11 subfamily B member 1): green, (monoallelic; Aldosteronism, glucocorticoid-remediable, MIM#	103900) PMID:1731223 PMID:29703198
- NR3C2 (nuclear receptor subfamily 3 group C member 2): green, (monoallelic; Pseudohypoaldosteronism type I, autosomal dominant, MIM# 177735; MONDO:0008329) PMID:9662404 PMID:11134129
- PDE3A (phosphodiesterase 3A): green, (monoallelic; Hypertension and brachydactyly syndrome, MIM# 112410) PMID:25961942
- USP33 (ubiquitin specific peptidase 33): red, (monoallelic; Renal hypertension MONDO:0001105) PMID:36928819
- CUL3 (cullin 3): green, (monoallelic; Pseudohypoaldosteronism, type IIE, MIM# 614496) PMID:22266938
- WNK1 (WNK lysine deficient protein kinase 1): green, (monoallelic; Pseudohypoaldosteronism 2C (PHA2C), MIM#614492) PMID:11498583 PMID:11498583
- CYP17A1 (cytochrome P450 family 17 subfamily A member 1): green, (biallelic; 17-alpha-hydroxylase/17,20-lyase deficiency, MIM# 202110)
- WNK4 (WNK lysine deficient protein kinase 4): green, (monoallelic; Pseudohypoaldosteronism, type IIB, MIM# 614491) PMID:22266938 PMID:31044551
- CACNA1H (calcium voltage-gated channel subunit alpha1 H): green, (monoallelic; Hyperaldosteronism, familial, type IV MIM#617027; MONDO:0014875) PMID:27729216 PMID:25907736
- MTX2 (metaxin 2): green, (biallelic; Mandibuloacral dysplasia progeroid syndrome, MIM# 619127; Mandibuloacral dysplasia) PMID:32917887
- CACNA1D (calcium voltage-gated channel subunit alpha1 D): green, (monoallelic; Primary aldosteronism, seizures, and neurologic abnormalities, MIM# 615474; MONDO:0014200) PMID:23913001 PMID:32336187
- HSD11B2 (hydroxysteroid 11-beta dehydrogenase 2): green, (biallelic; Apparent mineralocorticoid excess, MIM# 218030; MONDO:0009025) PMID:7670488 PMID:9683587
- CYP11B2 (cytochrome P450 family 11 subfamily B member 2): green, (biallelic; Hypoaldosteronism, congenital, due to CMO I deficiency (MIM#203400) or due to CMO II deficiency (MIM#610600)) PMID:8439335 PMID:9360501
- CYP21A2 (cytochrome P450 family 21 subfamily A member 2): green, (biallelic; Adrenal hyperplasia, congenital, due to 21-hydroxylase deficiency, 201910; Hyperandrogenism, nonclassic type, due to 21-hydroxylase deficiency, 201910)
- KLHL3 (kelch like family member 3): green, (both monoallelic and biallelic; Pseudohypoaldosteronism, type IID, MIM# 614495) PMID:22266938 PMID:22406640
- NR3C1 (nuclear receptor subfamily 3 group C member 1): green, (monoallelic; Glucocorticoid resistance, OMIM # 615962)
- CLCN2 (chloride voltage-gated channel 2): green, (monoallelic; Hyperaldosteronism, familial, type II 605635) PMID:29403011 PMID:29403012
- KCNJ5 (potassium inwardly rectifying channel subfamily J member 5): green, (monoallelic; Hyperaldosteronism, familial, type III, MIM# 613677) PMID:21311022 PMID:22203740
